Kinase: BMPR1A (bone morphogenetic protein receptor type 1A)
Species: Homo sapiens
Database: KEA3, ARCHS4.coexp library
Content: genes co-expressed with the kinase across public RNA-seq samples

Co-expressed genes (300):
VRTN, ZBTB3, CD24, GK5, ZNF8, CECR2, IL17RD, ZBTB8A, TTC7B, XPNPEP3, ARHGAP28, WTIP, ZIC3, STK33, IFT80, ANOS1, RPAP2, FGF13, MPDZ, ZNF264, CRIPTO, ARPIN, CA5A, RIF1, GABPB2,
ZNF793, FAM227A, ZNF397, FAM221A, STK3, SULT1B1, DZANK1, RNFT2, ZNF850, ZNF471, ZNF283, HERC2P8, FBXO15, ATXN3, AS3MT, NLGN4X, ZNF483, LRRN1, ADAMTS4, QSER1, MCF2L2, IGF2BP1, ZNF556, GTF2IRD2, FZD3,
TMEM212, RASEF, CDKL5, AGO3, PCDHA10, KIR3DX1, TSSC2, SBF2, TCF23, FAM228B, SLC25A51P2, TMEM67, ZNF280D, BLOC1S6, PCDHGA6, ADAM32, ZSCAN10, CCDC125, TMEM192, XRCC2, ZNF738, ZNF554, CDC14B, CFAP54, ASB3,
PTK2, SLC60A2, RBMY1D, MBD5, NANOG, ZNF70, RPS6KA5, NPFFR1, ADGRA3, ADAMTSL3, CCDC90B, ENAH, KPNA5, TLCD2, USP8, WWC2, GULP1, PODXL, YPEL4, TMEM45A, HHLA1, NAA15, ACVR2B, SINHCAF, ATP10B,
SMARCA1, IGF2BP3, CA14, EEF1B2P3, ZNF431, USP44, GABRB3, ORC4, NEDD4, P3H4, EPB41L4A, EFCAB12, ZNF320, PRDM14, ZNF121, HSF5, PRMT8, LRRC57, ABCC9, ASPA, SPATA6L, ZNF891, ZNF814, DNAL1, TRIM71,
ZNF445, PAWR, METTL21A, METTL2B, SHPRH, PEAK1, MGAT4C, CFAP69, DFFA, GSTO2, KLHL33, ATP9B, PTPRG, ZNF532, ZNF587, LYRM4, TRIM73, HELLS, TRIM72, MYLK3, SALL4, LPP, FERMT2, GEMIN6, TCTN1,
SLC16A1, PPP5D1P, PHC1, AASS, CHST6, ZFP42, OR7E94P, ADGRL2, MRGPRX2, SESTD1, KIAA1328, PIK3C2A, GPC4, CACHD1, KRT8P25, ZNF562, TEX9, SPINK9, NMNAT1, LRP6, ZNF626, L2HGDH, TERF1, ADCY2, EIF4E,
CCDC150, SLC9A4, MTAP, PEX26, USP9X, RCN2, SEPHS1, MTATP6P13, ZNF519, DNAJC10, ZNF93, HERC2P5, PTGR2, CHST12, SEMA6A, TYRO3, NLN, CSPG4P12, ABI2, GLB1L3, MORN3, MYEF2, CYB5R5, PLEKHA5, LIN28B,
DPY19L3, FRAS1, OLA1P3, CCDC122, FRK, PRDM5, KCNV1, PDE4C, CCDC169, ZNF382, TIGD1, LRCH3, ORC6, HELB, CNKSR3, ZNF713, OPA3, LRIG2, ZKSCAN3, TCF7L1, TMEM182, KIAA1958, MORC4, SRD5A1, SPIRE2,
SMAD2, MRPL42, ZNF714, PCDHA4, GOSR1, HCAR1, LCLAT1, UGGT2, TOGARAM2, USHBP1, REXO1L1P, SALL2, ABHD12B, C2CD3, MYH10, ABCA9, MPV17L, PKD1L2, AP4S1, SLC7A3, RILPL1, ACOT11, KDM5B, OPHN1, TBC1D8B,
LINC02210, SHISA9, PHB1P4, SLC35A3, HACD3, NXNL2, HTN1, HNRNPA1P54, DNMT3B, ACBD7, CYSLTR1, TCEANC2, INTU, EBPL, ZNF785, ODF2L, FZD7, FGFR1, DOCK7, MIPOL1, L1TD1, ZSCAN30, CDH2, GPR137C, ZNF26,
CLN5, CCDC30, KCNE4, DRAXIN, PTPN14, ZNF506, LIN28A, TSLIG3C, FREM2, WDPCP, TOR1AIP2, SLC35E3, ASTN2, ZBTB8B, ALDH7A1, GADL1, FSIP2, CPSF2, SLC27A5, DPPA4, MTA3, GJC1, SFT2D2, VASH2, C13orf42
